UDP-N-acetylglucosamine biosynthetic process
Rattus norvegicus, Gene Ontology annotations

The chemical reactions and pathways resulting in the formation of UDP-N-acetylglucosamine, a substance composed of N-acetylglucosamine, a common structural unit of oligosaccharides, in glycosidic linkage with uridine diphosphate.

Identifier: GO:0006048
Synonyms: UDP-GlcNAc biosynthesis; UDP-GlcNAc biosynthetic process; UDP-N-acetylglucosamine anabolism; UDP-N-acetylglucosamine biosynthesis; UDP-N-acetylglucosamine formation; UDP-N-acetylglucosamine synthesis
Parent terms: is a UDP-N-acetylglucosamine metabolic process; is a nucleotide-sugar biosynthetic process; is a amino sugar biosynthetic process
Aspect: biological process
Evidence codes: IBA biological aspect of ancestor; IEA electronic annotation; ISO sequence orthology; ISS sequence or structural similarity

Genes annotated directly (10):
- Gfpt2 (glutamine-fructose-6-phosphate transaminase 2): involved in, IBA; IEA; ISO
- Gnpda1 (glucosamine-6-phosphate deaminase 1): involved in, IEA; ISO
- Gnpda2 (glucosamine-6-phosphate deaminase 2): involved in, IEA; ISO
- Uap1l2 (UDP-N-acetylglucosamine pyrophosphorylase 1 like 2): involved in, IBA
- Pgm3 (phosphoglucomutase 3): acts upstream of or within, ISO | involved in, IBA; IEA; ISO
- Gnpnat1-ps1 (glucosamine-phosphate N-acetyltransferase 1, pseudogene 1): involved in, IEA
- Gnpnat1 (glucosamine-phosphate N-acetyltransferase 1): involved in, IEA; ISO
- Nagk (N-acetylglucosamine kinase): involved in, ISO
- Gfpt1 (glutamine fructose-6-phosphate transaminase 1): involved in, ISS; IBA; IEA; ISO
- Uap1 (UDP-N-acetylglucosamine pyrophosphorylase 1): involved in, IBA
